Relations of Homo sapiens SMARCB1 in MSigDB transcription factor motif sets, through Pathway Commons

SMARCB1 has its expression controlled by ATF4; CUX1; GTF2A1; GTF2A2; NRF1; PAX4.